Organism: Homo sapiens
Source: Harmonizome dataset DrugBank Drug Targets
Set type: drug
Association: protein-drug associations by manual literature curation
Measurement: association by literature curation

Genes (41):
ADRA1A ADRA1B ADRA1D ADRA2A ADRA2B ADRA2C DRD1 DRD2 GABRA1 GABRA2 GABRA3 GABRA4 GABRA5 GABRA6 GABRB1 GABRB2 GABRB3 GABRD GABRE GABRG1 GABRG2 GABRG3 GABRP GABRQ HTR1A
HTR1B HTR1D HTR1E HTR1F HTR2A HTR2B HTR2C HTR3A HTR3B HTR3C HTR3D HTR3E HTR4 HTR6 HTR7 SLCO2B1

Gene list: Ergoloid mesylate
A mixture of hydrogenated ergot alkaloids consisting of the methanesulfonic acid salts of dihydroergocornine (R = CHMe2), dihydroergocristine (R = CH2Ph), and alpha- and beta-dihydroergocryptine (R = CH2CHMe2 and CH(Me)Et, respectively). It is used for the symptomatic treatment of mild to moderate dementia in the elderly, although its value is not established. (Chemical Entities of Biological Interest Ontology, CHEBI_34706)
Link: http://www.drugbank.ca/drugs/DB01049
